GO term: choline binding
Species: Canis lupus familiaris
Database: Gene Ontology annotations
Description: Binding to choline, the amine 2-hydroxy-N,N,N-trimethylethanaminium.
Identifier: GO:0033265
Parent terms: is a cation binding
Aspect: molecular function
Evidence codes: IEA electronic annotation

Genes annotated directly (1):
- FLVCR2 (FLVCR heme transporter 2): enables, IEA
